positive regulation of insulin secretion involved in cellular response to glucose stimulus
Gallus gallus, Gene Ontology annotations

Any process that increases the frequency, rate or extent of the regulated release of insulin that contributes to the response of a cell to glucose.

Identifier: GO:0035774
Synonyms: positive regulation of insulin secretion in response to glucose
Parent terms: is a positive regulation of insulin secretion; is a regulation of insulin secretion involved in cellular response to glucose stimulus
Regulates: positively regulates insulin secretion involved in cellular response to glucose stimulus
Aspect: biological process
Evidence codes: IBA biological aspect of ancestor; IEA electronic annotation

Genes annotated directly (2):
- C2CD2L (C2CD2 like): involved in, IBA; IEA
- GCG (glucagon): involved in, IBA; IEA

Genes annotated directly: involved in, IEA (10):
- ABCC8 (ATP binding cassette subfamily C member 8)
- CACNA2D1 (calcium voltage-gated channel auxiliary subunit alpha2delta 1)
- CACNG4 (calcium voltage-gated channel auxiliary subunit gamma 4)
- EFNA5 (ephrin A5)
- GPRC6A (G protein-coupled receptor class C group 6 member A)
- MLXIPL (MLX interacting protein like)
- RAC1 (ras-related C3 botulinum toxin substrate 1 (rho family, small GTP binding protein Rac1))
- RFX6 (regulatory factor X6)
- SLC2A2 (solute carrier family 2 member 2)
- TRPM5 (transient receptor potential cation channel, subfamily M, member 5)
